Organism: Escherichia coli K-12
Source: Gene Ontology annotations
Aspect: biological process
Evidence codes: IDA direct assay; IEA electronic annotation; IGI genetic interaction; IMP mutant phenotype; ISS sequence or structural similarity

Genes annotated directly (9):
- emrE (multidrug/betaine/choline efflux transporter EmrE): involved in, IDA PMID:1320256; IDA PMID:2185131
- acrD (multidrug efflux pump RND permease AcrD): involved in, IMP PMID:10692383; IDA PMID:15743938; IEA; ISS PMID:7889326
- acrA (multidrug efflux pump membrane fusion lipoprotein AcrA): acts upstream of or within, IGI with EcoCyc:EG11704 PMID:7651136; IMP PMID:8407802
- acrB (multidrug efflux pump RND permease AcrB): involved in, IGI with EcoCyc:EG11703 PMID:7651136; IEA
- mdtE (multidrug efflux pump membrane fusion protein MdtE): acts upstream of or within, IMP PMID:11566977; IMP PMID:12937021 | involved in, IEA
- mdtF (multidrug efflux pump RND permease MdtF): acts upstream of or within, IMP PMID:11566977; IMP PMID:12937021 | involved in, IEA
- mdtA (multidrug efflux pump membrane fusion protein MdtA): acts upstream of or within, IMP PMID:11566977; IMP PMID:12107133 | involved in, IEA
- mdtB (multidrug efflux pump RND permease subunit MdtB): involved in, IMP PMID:11566977; IMP PMID:12107133; IEA
- mdtC (multidrug efflux pump RND permease subunit MdtC): involved in, IMP PMID:11566977; IMP PMID:12107133; IEA

Genes annotated directly: involved in, IEA (7):
macA, cusA, yeeO, acrF, msbA, dinF, ydhJ

Further genes annotated to more specific terms (25):
acrE, ybhF, emrK, mdtI, gdx, emrA, mdtK, mdlA, mdlB, mdtM, mdtL, ybhS, bcr, ybhR, acrZ, mdtN, mdfA, mdtG, macB, punC, emrD, tolC, emrY, emrB, mdtJ

GO term: xenobiotic transport
The directed movement of a xenobiotic into, out of or within a cell, or between cells, by means of some agent such as a transporter or pore. A xenobiotic is a compound foreign to the organism exposed to it. It may be synthesized by another organism (like ampicilin) or it can be a synthetic chemical.
Identifier: GO:0042908
Parent terms: is a transport
Child terms with annotated genes: xenobiotic transmembrane transport (5); xenobiotic export from cell (26); xenobiotic detoxification by transmembrane export across the cell outer membrane (14)
